GO term: L-lysine biosynthetic process
Species: Candida tropicalis MYA-3404
Database: Gene Ontology annotations
Description: The chemical reactions and pathways resulting in the formation of L-lysine, 2,6-diaminohexanoic acid.
Identifier: GO:0009085
Synonyms: lysine anabolism; lysine biosynthesis; lysine formation; lysine synthesis
Parent terms: is a aspartate family amino acid biosynthetic process
Aspect: biological process
Evidence codes: IEA electronic annotation

Genes annotated directly: acts upstream of or within, IEA (9):
HOM2, LYS22, ARO8, LYS1, LYS21, ARO9, LYS4, CTRG_04682, LYS12
